serine-type peptidase activity
Candida dubliniensis CD36, Gene Ontology annotations

Catalysis of the hydrolysis of peptide bonds in a polypeptide chain by a catalytic mechanism that involves a catalytic triad consisting of a serine nucleophile that is activated by a proton relay involving an acidic residue (e.g. aspartate or glutamate) and a basic residue (usually histidine).

Identifier: GO:0008236
Parent terms: is a peptidase activity; is a serine hydrolase activity
Child terms with annotated genes: serine-type endopeptidase activity (12); serine-type exopeptidase activity (1)
Aspect: molecular function
Evidence codes: IEA electronic annotation

Genes annotated directly: enables, IEA (9):
- KEX2 (kexin)
- CD36_25750 (uncharacterized protein)
- DAP2 (Dap2p)
- IMP1 (endopeptidase catalytic subunit)
- STE13 (Ste13p)
- PRB1 (Prb1p)
- CD36_73550 (proteinase B)
- CD36_25760 (uncharacterized protein)
- IMP2 (endopeptidase catalytic subunit)

Further genes annotated to more specific terms (7):
CD36_25990, CD36_61580, CD36_71760, CD36_85340, PIM1, PRC2, RBD1
